Organism: Xenopus tropicalis
Source: Gene Ontology annotations
Aspect: biological process
Evidence codes: IBA biological aspect of ancestor

Genes annotated directly (2):
- sulf1 (sulfatase 1): involved in, IBA
- sulf2 (sulfatase 2): involved in, IBA

GO term: positive regulation of vascular endothelial growth factor production
Any process that increases or activates the frequency, rate, or extent of production of vascular endothelial growth factor.
Identifier: GO:0010575
Parent terms: is a positive regulation of cytokine production; is a regulation of vascular endothelial growth factor production
Regulates: positively regulates vascular endothelial growth factor production
